Organism: Homo sapiens
Source: DSigDB
Evidence: approved drug, PubChem bioassay activity

Targets (4):
- ADRB1 (adrenoceptor beta 1)
- ADRB2 (adrenoceptor beta 2)
- NPY1R (neuropeptide Y receptor Y1)
- NPY2R (neuropeptide Y receptor Y2)

Compound: Timolol maleate
